microRNA set: GNG5P2
Species: Homo sapiens
Database: miEAA, miRTarBase mature

microRNAs (1):
hsa-miR-98-5p
